Organism: Rattus norvegicus
Source: SMPDB, Enrichment Map gene sets
Note: members projected from human orthologs

Genes (9):
Atp4a Atp4b Ca1 Cckbr Chrm3 Clic2 Gast Sst Sstr4

Pathway: Gastric Acid Production
Identifier: SMP0000589
